# PMC3369932-pgen.1002751.s017.pdf-0-SMAD5 SMAD5

Organism: Homo sapiens
Source: Enrichr library Rummagene transcription factors
Set type: gene sets mined from supplementary tables of open-access papers
Resource: https://rummagene.com/

Genes (13):
ZNF800, SLC9A2, NFIB, SIRPA, NCOA3, ZFYVE16, DUSP8, RUNX1, MAP3K2, DYNC1LI2, MAT2B, ZNF148, TNRC6B

Study: PMC3369932
